# Colon_Ancona06_45genes

Organism: Homo sapiens
Source: GeneSigDB
Tissue: Colon
Study organism: Human
Platform: affy_U133A
Source paper: PMID 16919171, Table31

Table 3. 45 genes up-regulated in tumoral tissue  comparing normal mucosa to matched tumor colon tissue.

Genes (43):
AC104304.1 AURKA BUB1 BUB1B BUB3 CCNA2 CCNB1 CCNB2 CDC20 CDC25A CDC25B CDK1 CKS1B CKS2 CSE1L ENC1 FOXM1 INSIG1 IPO5 KIF4A KPNA2 MAD2L1 MCM2 MCM3 MCM4
MCM6 MCM7 MYC NCAPD2 NCAPG NEK2 NUP155 NUP42 NUP62 NUTF2 RANBP1 SKP2 SLCO4A1 SMC4 SOX9 SRPK1 TOP2A TTK
